# telencephalon cell migration

Organism: Rattus norvegicus
Source: Gene Ontology annotations
Aspect: biological process
Evidence codes: IMP mutant phenotype; ISO sequence orthology

The orderly movement of a cell from one site to another at least one of which is located in the telencephalon.

Genes annotated directly (3):
- Cxcl12 (C-X-C motif chemokine ligand 12): involved in, IMP PMID:16971524
- Foxb1 (forkhead box B1): involved in, ISO
- Cxcr4 (C-X-C motif chemokine receptor 4): involved in, IMP PMID:16971524

Genes annotated directly: acts upstream of or within, ISO (5):
Tnr Slit1 Nkx2-1 Slit2 Slc32a1

Further genes annotated to more specific terms (66):
- Adat3 (adenosine deaminase, tRNA-specific 3)
- Adgrg1 (adhesion G protein-coupled receptor G1)
- Arl13b (ARF like GTPase 13B)
- Arx (aristaless related homeobox)
- Bmerb1 (bMERB domain containing 1)
- Ccdc141 (coiled-coil domain containing 141)
- Cdk5 (cyclin-dependent kinase 5)
- Cdk5r1 (cyclin-dependent kinase 5 regulatory subunit 1)
- Cdk5r2 (cyclin-dependent kinase 5 regulatory subunit 2)
- Cntn2 (contactin 2)
- Col3a1 (collagen type III alpha 1 chain)
- Ctnnb1 (catenin beta 1)
- Cul5 (cullin 5)
- Cx3cr1 (C-X3-C motif chemokine receptor 1)
- Dab1 (DAB adaptor protein 1)
- Dab2ip (DAB2 interacting protein)
- Dcx (doublecortin)
- Disc1 (DISC1 scaffold protein)
- Dixdc1 (DIX domain containing 1)
- Drd1 (dopamine receptor D1)
- Drd2 (dopamine receptor D2)
- Efhc1 (EF-hand domain containing 1)
- Egfr (epidermal growth factor receptor)
- Fbxo45 (F-box protein 45)
- Fezf2 (Fez family zinc finger 2)
- Fgf13 (fibroblast growth factor 13)
- Fgfr1 (Fibroblast growth factor receptor 1)
- Foxg1 (forkhead box G1)
- Get4 (guided entry of tail-anchored proteins factor 4)
- Gli3 (GLI family zinc finger 3)
- Htr6 (5-hydroxytryptamine receptor 6)
- Lamb1 (laminin subunit beta 1)
- Lhx6 (LIM homeobox 6)
- Lrp6 (LDL receptor related protein 6)
- Lrp8 (LDL receptor related protein 8)
- Lrrk2 (leucine-rich repeat kinase 2)
- Mboat7 (membrane bound acylglycerophosphatidylinositol O-acyltransferase MBOAT7)
- Mdga1 (MAM domain containing glycosylphosphatidylinositol anchor 1)
- Ndel1 (nudE neurodevelopment protein 1-like 1)
- Nr2e1 (nuclear receptor subfamily 2, group E, member 1)
- Nrg1 (neuregulin 1)
- Nrg3 (neuregulin 3)
- Ogdh (oxoglutarate dehydrogenase)
- P2ry12 (purinergic receptor P2Y12)
- Pafah1b1 (platelet-activating factor acetylhydrolase 1b, regulatory subunit 1)
- Pex13 (peroxisomal biogenesis factor 13)
- Pex5 (peroxisomal biogenesis factor 5)
- Pofut3 (protein O-fucosyltransferase 3)
- Pou3f2 (POU class 3 homeobox 2)
- Pou3f3 (POU class 3 homeobox 3)
- Psen1 (presenilin 1)
- Rac1 (Rac family small GTPase 1)
- Reln (reelin)
- Rhoa (ras homolog family member A)
- Rnf7 (ring finger protein 7)
- Robo1 (roundabout guidance receptor 1)
- Rtn4 (reticulon 4)
- Socs7 (suppressor of cytokine signaling 7)
- Srf (serum response factor)
- Srgap2 (SLIT-ROBO Rho GTPase activating protein 2)
- Sun1 (Sad1 and UNC84 domain containing 1)
- Sun2 (Sad1 and UNC84 domain containing 2)
- Syne2 (spectrin repeat containing nuclear envelope protein 2)
- Ulk4 (unc-51 like kinase 4)
- Wdr47 (WD repeat domain 47)
- Zmiz1 (zinc finger, MIZ-type containing 1)

Identifier: GO:0022029
Parent terms: is a forebrain cell migration; part of telencephalon development
Child terms with annotated genes: cerebral cortex cell migration (58); substrate-independent telencephalic tangential migration (10); tangential migration from the subventricular zone to the olfactory bulb (9); telencephalon glial cell migration (31)
